Gene set: regulation of transcription from RNA polymerase II promoter (GO:0006357)
Species: Caenorhabditis elegans
Database: WormEnrichr library GO Biological Process GeneRIF Predicted zscore
Set type: genes predicted for the term from their co-expression with genes already linked to it

Genes (200):
aat-3, adr-1, afd-1, ain-2, alg-2, ama-1, ani-1, arrd-4, asd-1, atg-2, attf-2, baz-2, bet-1, bet-2, bltp-2, C01G6.3, C06B8.7, C35E7.5, C52B9.8, cam-1, capg-1, cbp-1, ccar-1, ccr-4, cdc-25.2,
cdh-4, cdl-1, cec-5, cec-8, ced-11, cfz-2, chd-3, chd-7, chdp-1, cht-1, citk-1, cls-3, cnk-1, cnt-2, coh-1, cpt-1, crb-1, csk-1, cya-1, daf-1, daf-3, dcp-66, ddr-2, dgn-1, din-1,
dip-2, dlg-1, dpy-21, dpy-22, dpy-27, dpy-28, ebax-1, efn-4, egl-27, elks-1, elt-1, emb-5, epg-7, eya-1, F08G2.7, F31A3.5, F33H2.3, F44F1.6, F46H5.4, F52G3.1, F53B3.5, fbxc-51, fust-1, fzr-1, gck-4,
gei-4, gei-6, gei-8, gpb-1, grdn-1, hcp-6, hda-1, hlh-2, hmr-1, hrpa-1, hrpr-1, hrpu-1, igcm-3, inx-3, jmjd-2, K10C3.4, lam-2, ldb-1, let-418, let-526, let-711, lin-13, lin-15B, lin-36, lin-66,
lron-11, mab-20, magi-1, mbk-1, mcd-1, mcm-7, mec-8, mep-1, mig-38, mtm-3, myrf-2, nono-1, nosr-1, nrd-1, nrde-3, nsy-1, nurf-1, pat-3, pbrm-1, pis-1, pkn-1, plx-1, pop-1, ppm-1.D, pqe-1,
pqn-15, pqn-20, pqn-41, pqn-59, pqn-65, pqn-80, pqn-87, prp-8, ptp-3, pygo-1, R04E5.8, rga-4, rga-9, rho-1, sam-10, sax-3, scd-1, sdc-1, sdc-3, sdn-1, sea-2, sec-16A.2, set-16, set-26, sex-1,
sftb-1, sli-1, sma-9, smc-3, smk-1, snrp-200, sop-2, sop-3, sor-1, spat-3, spc-1, src-1, ssl-1, sup-26, sur-2, swsn-1, swsn-3, swsn-4, swsn-7, T09B4.5, T26C12.3, taf-3, tam-1, ten-1, tlk-1,
tmem-131, top-2, tres-1, tsct-2, unc-33, unc-34, unc-40, unc-51, unc-84, vab-1, vab-15, wnk-1, xpo-1, Y39G10AR.11, Y49A10A.2, Y50D7A.8, Y67H2A.10, Y75B8A.6, Y75B8A.8, Y77E11A.7, Y79H2A.3, ZK1053.4, zoo-1, ztf-11, ztf-6
